# autosomal dominant intellectual developmental disorder 21

Organism: Homo sapiens
Source: Rat Genome Database disease ontology annotations
Evidence codes: IAGP association of genotype and phenotype

An autosomal dominant intellectual developmental disorder that has material basis in an autosomal dominant mutation of the CTCF gene on chromosome 16q22.1.

Genes annotated directly (1):
- CTCF (CCCTC-binding factor): IAGP from ClinVar; IAGP from OMIM; IAGP from ClinVar PMID:25741868; 1 more

Identifier: DOID:0070051
Synonyms: autosomal dominant mental retardation 21; autosomal dominant non-syndromic intellectual disability 21; CTCF-RELATED CONDITION; CTCF-RELATED DISORDER; CTCF-RELATED NEURODEVELOPMENTAL DISORDER; INTELLECTUAL DISABILITY-FEEDING DIFFICULTIES-DEVELOPMENTAL DELAY-MICROCEPHALY SYNDROME
Parent terms: is a autosomal dominant intellectual developmental disorder
